Organism: Homo sapiens
Source: ChEA3 tissue library, prostate
Content: genes co-expressed with the factor in samples of this tissue

Co-expressed genes (300):
ZNF879, ZNF569, MATR3, PTPDC1, ZSCAN12, PTAR1, CSNK1G3, ZNF510, MIER3, SGTB, ZNF229, TRAPPC13, POLK, FKTN, ZNF112, ERBIN, JMY, SMAD5, ZNF189, PPWD1, ZFY, FAM76B, UBLCP1, ZNF680, CANX,
ZBTB26, RP11-255H23.2, ZSCAN23, ZNF253, RAD17, ZNF260, ZNF484, ATP11B, DNAJB14, TSTD2, METTL14, ZFP2, ZNF24, ATPSCKMT, LMBRD2, C5orf34, SMC5, LARS1, ZFYVE16, PGGT1B, PREPL, BBS7, TENT2, CHIC1, SLC30A9,
FAM114A2, SMARCAD1, RNF20, TMEM161B, GUF1, CEP44, CDC40, CMTR2, CEP78, ZNF717, CDC42SE2, PTCD2, MTX3, RAB8B, GNPDA2, CEP70, ELMOD2, ZNF146, DCUN1D1, PANK3, NR1D2, USP9Y, RIMOC1, ZNF182, BROX,
SP3, ERCC6L2, AGGF1, SNX16, SLF1, SNX30, TRAPPC8, CLCN3, RAPGEF6, JAK2, ZNF148, IGIP, DPP8, SMIM15, SPAST, DCAF17, UBXN7, STRBP, SNX18, PRIMPOL, IFT70A, ZBTB35, STEAP1B, PCMTD1, NCBP1,
WASHC4, FUBP3, PAQR3, ZNF780B, PPIL4, OSTCP1, ZNF883, ICE2, SNAPC3, YTHDC2, MSH3, CEP57L1, CTDSPL2, ZNF782, IMPACT, ZNF285, AP1AR, CEP120, SKIC3, ERCC8, TCEA1, EMB, ZNF420, WDR5B, ZNF772,
TMEM170B, PDCL, SLC35A5, HECTD2, PRKAA1, ZCCHC7, NUDT12, DNAJC13, TRPA1, ALMS1P1, TTC33, ARL5A, CEP57, DCTN4, TBCEL, FSD1L, LCORL, OR6K2, SLC25A46, OCIAD1, ARB2A, ZNF45, NFYB, USP45, ZNF181,
USP37, FAM204A, RRM2B, ZHX1, LCA5, SPIN1, MICU3, ANKRD28, ZNF254, ZNF227, WRN, PI4K2B, ICE1, ZNF607, TMED7, RPE, HELQ, ZFP28, APH1B, THPO, STX17, RB1CC1, ZNF560, TIGD2, TBL1XR1,
ZBTB6, SMN2, RPRD1A, RAD50, ZBED8, RP11-1275J23.3, B4GALT6, ZNF451, RAB11FIP2, TIGD6, TSLIG2, ZFP62, LOX, TTC23L, ANKRD31, DYNC1LI2, TIGD7, ZFP37, GUSBP9, ZNF572, PMS1, SNX24, ZNF770, ETAA1, SETD7,
RLIM, SHOC2, RBM12B, CUL5, KLHL23, TMEM167A, NLN, TGFBI, LUZP2, CFAP97, IFT74, UFL1, ZNF322, ANKRA2, PARN, MRE11, ALX1, RBAK, NCAM2, GOLGA1, MTREX, GASK1B, HCFC2, CCDC77, FAM169A,
LYSMD3, ZNF610, ZBTB38, ZNF300, TATDN2P3, INVS, ATAD2, AKAP11, STRN, MSANTD3-TMEFF1, MOB1B, TM9SF3, RBL1, SLC71A2, ARL15, ZNF454, ADGRG6, FRG1BP, ALPK2, NFXL1, TRPC1, U2SURP, RANBP3L, HESX1, CEP63,
ZNF91, SETP12, NBR1, RAB23, UBA3, RLN2, CAAP1, GTPBP10, NUDT21, CCP110, SEPSECS, TDRD3, AGTPBP1, CETN3, SMC2, ZDHHC21, AC084219.2, CASD1, BAG4, DROSHA, ZMYND11, RBL2, HDAC8, GABPA, GPBP1,
C8orf48, LNPEP, PHOSPHO2, ZBTB34, SP4, CTD-2331H12.8, ZNF197, DHX29, GTF2H2C, FAM184A, CAMLG, TXNDC15, ZNF84, HSD17B4, ZNF738, C5orf15, XIAP, TMEM232, MFAP3, PCYOX1L, IBTK, BP-21264C1.1, RP11-281O15.7, CDH12P2, LANCL1

Transcription factor: ZNF354C (zinc finger protein 354C)
